Compound: BACLOFEN
Species: Homo sapiens
Database: DGIdb

Targets (10):
- NFE2L2 (NFE2 like bZIP transcription factor 2): DTC
- TSHB (thyroid stimulating hormone subunit beta): NCI
- GABBR2 (gamma-aminobutyric acid type B receptor subunit 2): agonist; ChEMBL, TEND, TdgClinicalTrial
- TAC1 (tachykinin precursor 1): NCI
- BDNF (brain derived neurotrophic factor): NCI
- NOS1 (nitric oxide synthase 1): NCI
- GABBR1 (gamma-aminobutyric acid type B receptor subunit 1): agonist; ChEMBL, NCI, TEND, TdgClinicalTrial
- FOS (Fos proto-oncogene, AP-1 transcription factor subunit): NCI
- NFKB1 (nuclear factor kappa B subunit 1): DTC
- GCG (glucagon): NCI
